Disease: syndromic X-linked intellectual disability 14
Species: Caenorhabditis elegans
Database: Alliance of Genome Resources disease annotations
Description: A syndromic X-linked intellectual disability characterized by mild to severe intellectual disability, autistic features, slender build, poor musculature, long, thin face, high-arched palate, high nasal bridge, and pectus deformities that has material basis in mutation in the UPF3B gene on chromosome Xq24.
Identifier: DOID:0060821
Synonyms: MRXS14; syndromic X-linked intellectual developmental disorder 14; syndromic X-linked mental retardation 14
Parent terms: is a syndromic X-linked intellectual disability
Evidence codes: IEA electronic annotation

Associated genes (1):
- smg-4 (UPF3 domain-containing protein): implicated via orthology, IEA based on UPF3B (Hsa)
